Organism: Homo sapiens
Source: Harmonizome dataset GeneRIF Biological Term Annotations
Set type: biological term
Association: gene-biological term associations from literature-supported statements describing functions of genes
Measurement: association by literature curation

Genes (11):
CD34 CNN1 FLI1 FLT4 GFAP LYVE1 MUC1 PDPN PECAM1 PROX1 TP63

Gene list: d240
